Organism: Xenopus tropicalis
Source: Gene Ontology annotations
Aspect: molecular function
Evidence codes: IEA electronic annotation

Genes annotated directly (1):
- inmt: enables, IEA

GO term: amine N-methyltransferase activity
Catalysis of the reaction: S-adenosyl-L-methionine + an amine = S-adenosyl-L-homocysteine + a methylated amine. Acts on primary, secondary and tertiary amines.
Identifier: GO:0030748
Parent terms: is a S-adenosylmethionine-dependent methyltransferase activity
